GO term: calcitriol binding
Species: Homo sapiens
Database: Gene Ontology annotations
Description: Binding to calcitriol. Calcitriol (1,25-dihydroxycholecalciferol) is the hormonally active form of vitamin D3.
Identifier: GO:1902098
Synonyms: 1,25-dihydroxycholecalciferol binding; 1,25-dihydroxyvitamin D3 binding; 1alpha,25(OH)2 vitamin D3 binding; 1alpha,25(OH)2D3 binding; 1alpha,25-dihydroxycholecalciferol binding; 1alpha,25-dihydroxyvitamin D3 binding
Parent terms: is a D3 vitamins binding
Aspect: molecular function
Evidence codes: IDA direct assay; IMP mutant phenotype; IPI physical interaction

Genes annotated directly (1):
- VDR (vitamin D receptor): enables, IDA PMID:10678179; IDA PMID:12016314; IMP PMID:28698609

Complexes and other annotated entities (1):
- RXRalpha-VDR nuclear hormone receptor complex: enables, IPI PMID:8164684
